Set: Uridine
Species: Homo sapiens
Database: Harmonizome dataset MW Enzyme Metabolite Associations
Link: https://www.kegg.jp/entry/C00299
Set type: metabolite
Association: protein-metabolite associations from low-throughput or high-throughput metabolomics studies
Measurement: association by data aggregation

Genes (7):
CDA, NT5C1B-RDH14, UCK1, UCK2, UCKL1, UPP1, UPP2
